# dense core granule maturation

Organism: Macaca mulatta
Source: Gene Ontology annotations
Aspect: biological process
Evidence codes: IEA electronic annotation

Steps required to transform a dense core granule generated at the trans-Golgi network into a fully formed and transmissible dense core granule. Dense core granule maturation proceeds through clathrin-mediated membrane remodeling events and is essential for efficient processing of cargo within dense core granules as well as for removing factors that might otherwise interfere with dense core granule trafficking and exocytosis.

Genes annotated directly (2):
- PTPRN (protein tyrosine phosphatase receptor type N): involved in, IEA
- SNX19 (sorting nexin 19): involved in, IEA

Identifier: GO:1990502
Synonyms: dense core vesicle maturation
Parent terms: is a secretory granule maturation
